# serine transport

Organism: Mus musculus
Source: Gene Ontology annotations
Aspect: biological process
Evidence codes: IBA biological aspect of ancestor; IEA electronic annotation; ISO sequence orthology

The directed movement of L-serine, 2-amino-3-hydroxypropanoic acid, into, out of or within a cell, or between cells, by means of some agent such as a transporter or pore.

Genes annotated directly (1):
- Slc38a5 (solute carrier family 38, member 5): involved in, IBA; IEA; ISO

Further genes annotated to more specific terms (8):
- Nfkbie (nuclear factor of kappa light polypeptide gene enhancer in B cells inhibitor, epsilon)
- Sfxn1 (sideroflexin 1)
- Sfxn2 (sideroflexin 2)
- Sfxn3 (sideroflexin 3)
- Slc1a4 (solute carrier family 1 (glutamate/neutral amino acid transporter), member 4)
- Slc1a5 (solute carrier family 1 (neutral amino acid transporter), member 5)
- Slc38a2 (solute carrier family 38, member 2)
- Slc7a10 (solute carrier family 7 (cationic amino acid transporter, y+ system), member 10)

Identifier: GO:0032329
Parent terms: is a neutral amino acid transport; is a carboxylic acid transport; is a nitrogen compound transport
Child terms with annotated genes: L-serine transport (6); D-serine transmembrane transport (2); serine import across plasma membrane (3); serine import into mitochondrion (3)
